Organism: Candidozyma auris
Source: Gene Ontology annotations
Aspect: molecular function
Evidence codes: IEA electronic annotation

Genes annotated directly: enables, IEA (12):
B9J08_000131 B9J08_000693 B9J08_000946 B9J08_001593 B9J08_001992 B9J08_002494 B9J08_002676 B9J08_003076 B9J08_003915 B9J08_004132 B9J08_004138 B9J08_005084

GO term: small GTPase binding
Binding to a small monomeric GTPase.
Identifier: GO:0031267
Parent terms: is a GTPase binding
